# recurrent papillary thyroid cancer

Organism: Homo sapiens
Source: DisGeNET, all sources
Class: Neoplastic Process

Score below 0.1, mostly text-mined (6):
BRAF TG SMUG1 MIR222 MIR146B LOC110806263

UMLS: C4733538
